Organism: Dictyostelium discoideum
Source: Gene Ontology annotations
Aspect: molecular function
Evidence codes: IBA biological aspect of ancestor

Genes annotated directly: enables, IBA (4):
DDB_G0273199, DDB_G0273729, DDB_G0285449, DDB_G0292880

GO term: MAP kinase tyrosine phosphatase activity
Catalysis of the reaction: MAP kinase tyrosine phosphate + H2O = MAP kinase tyrosine + phosphate.
Identifier: GO:0033550
Synonyms: tyrosine-specific MAP kinase phosphatase activity
Parent terms: is a protein tyrosine phosphatase activity; is a MAP kinase phosphatase activity
